Gene set: PMC10527795__F1
Species: Homo sapiens
Database: Harmonizome dataset PFOCR Pathway Figure Associations 2024
Description: Wnt signaling pathway (Pathway Figure Optical Character Recognition, )
Study: PMC10527795
Link: https://pfocr.wikipathways.org/figures/PMC10527795__F1.html
Set type: pathway
Association: protein-pathway associations extracted from figures in published literature
Measurement: association by literature curation

Genes (8):
- APC (APC regulator of Wnt signaling pathway)
- CDC42 (cell division cycle 42)
- CTNNB1 (catenin beta 1)
- LRP5 (LDL receptor related protein 5)
- LRP6 (LDL receptor related protein 6)
- RAC1 (Rac family small GTPase 1)
- RHO (rhodopsin)
- ROR2 (ROR family WNT receptor 2)
